Organism: Rattus norvegicus
Source: Gene Ontology annotations
Aspect: cellular component
Evidence codes: IBA biological aspect of ancestor; ISO sequence orthology

Genes annotated directly (4):
- Upk1a (uroplakin 1A): is active in, ISO
- Upk1b (uroplakin 1B): is active in, IBA; ISO
- Upk2 (uroplakin 2): is active in, IBA; ISO
- Upk3a (uroplakin 3A): is active in, ISO

GO term: apical plasma membrane urothelial plaque
A scallop-shaped plaque, also referred to as an asymmetric unit membrane (AUM), found in the apical plasma membrane of urothelial superficial (umbrella) cells which form a a barrier to the passage of water and soluble toxic compounds found in urine. The plaques are thickened regions of membrane composed of uroplakin transmembrane proteins which form a crystalline array.
Identifier: GO:0120001
Synonyms: asymmetric unit membrane
Parent terms: is a plasma membrane; is a plasma membrane region; part of apical plasma membrane
